Organism: Homo sapiens
Source: Harmonizome dataset DisGeNET Gene-Disease Associations
Set type: disease
Association: gene-disease associations curated from genetic association studies
Measurement: genetic association by data aggregation from genome-wide association and other genetic association studies

Genes (162):
COL6A2, GATA6, TAF6, CPT2, MEGF10, SLC12A6, TIMM50, EBF3, TMCO1, NKX6-2, FGFR1, TBR1, VPS53, PEX16, CLCN4, ZNF469, ACTA1, SCN4A, DLAT, PRPS1, PHIP, TRIP11, LAMA2, MAGEL2, TPM2,
NONO, DNAJC19, MKRN3, PDSS2, RAPSN, AP4B1, BIN1, COL6A3, FKTN, KLHL41, CASK, MYH7, IFIH1, LYRM4, HSD17B4, PCLO, GRIA4, CHKB, KMT2D, COL12A1, PRDM5, ATP2B3, PIEZO2, PEX2, TUBA8,
SLC6A8, ABAT, SCO2, IRAK1BP1, SHANK3, CCDC174, EARS2, UPB1, TNNT1, MYBPC1, MED12, TSFM, PGAP1, NDN, SDHD, CFL2, MECP2, HNRNPK, NSD1, FKRP, ALG1, TGFB3, ARX, KIF7, CHRNA1,
SNRPN, DST, HNF1A, LMNA, AP4E1, RYR1, CNTN1, PRKAR1A, IGHMBP2, CHRNB1, ITGA7, PGAP2, OCRL, SUMF1, SDHAF1, PEX6, NEB, PREPL, CRPPA, EGR2, ERCC6L2, SDHA, MAPK8IP3, ARID1B, POMK,
NFIX, SOX10, GLYCTK, CCDC88A, PDHX, GLS, ABCC8, BRAF, KCNK9, ATXN7, CHST14, GATAD2B, UQCC2, CHRND, MTM1, SFTPC, MUSK, COL6A1, LETM1, LMOD3, ALG11, CNTNAP1, SYT1, CAMTA1, PLOD1,
CLPB, NADK2, SLC25A22, SLC16A2, RRM2B, PURA, TUFM, GNPTAB, ACOX1, IER3IP1, SELENON, FOXG1, SLC3A1, KCNQ1, EEF1A2, NEXMIF, SH2B1, FLNA, MRPS16, AP4M1, VPS13B, HADH, KANSL1, COQ4, AHDC1,
H1-4, MAG, HERC2, PEX26, HNF4A, PEX10, KAT6A, POMT1, NPAP1, PEX1, TPM3, CHRNE

Gene set: Neonatal Hypotonia
Muscular hypotonia (abnormally low muscle tone) manifesting in the neonatal period. (Human Phenotype Ontology, HP_0001319)
Link: https://www.disgenet.org/browser/0/1/0/C2267233
